# geranylgeranyl diphosphate synthase activity

Organism: Sus scrofa
Source: Gene Ontology annotations
Aspect: molecular function
Evidence codes: IBA biological aspect of ancestor; IEA electronic annotation

Catalysis of the reaction: (2E,6E)-farnesyl diphosphate + isopentenyl diphosphate = (2E,6E,10E)-geranylgeranyl diphosphate + diphosphate.

Genes annotated directly (2):
- COX10 (cytochrome c oxidase assembly factor heme A:farnesyltransferase COX10): enables, IEA
- GGPS1 (geranylgeranyl diphosphate synthase 1): enables, IEA; IBA

Identifier: GO:0004311
Synonyms: farnesyltranstransferase activity; geranylgeranyl pyrophosphate synthase activity; geranylgeranyl pyrophosphate synthetase activity; geranylgeranyl-diphosphate synthase activity; geranylgeranyl-PP synthetase activity
Parent terms: is a prenyl diphosphate synthase activity
